Organism: Mus musculus
Source: MSigDB 2026.2.Mm, Mammalian Phenotype Ontology

Members (8):
C3, Pkhd1, Chd2, Map3k14, B9d1, Tnip1, Sav1, Bicc1

Gene list: MP_BILE_DUCT_HYPERPLASIA
increase in the number of normal cells in normal arrangement in the bile ducts, typically resulting in increased size
Exact source: MP:0004839
